positive regulation of T cell differentiation (GO:0045582)
Homo sapiens, miEAA, GO Annotations indirect mature

microRNAs (529):
hsa-miR-524-5p, hsa-miR-4533, hsa-miR-144-3p, hsa-miR-455-3p, hsa-miR-4487, hsa-miR-21-5p, hsa-miR-6751-5p, hsa-miR-5787, hsa-miR-1260b, hsa-miR-4528, hsa-miR-6824-5p, hsa-miR-7111-5p, hsa-miR-548l, hsa-miR-937-5p, hsa-let-7a-3p, hsa-miR-4271, hsa-miR-125a-3p, hsa-miR-516a-3p, hsa-let-7b-3p, hsa-miR-6515-5p, hsa-miR-7-1-3p, hsa-miR-4698, hsa-miR-376a-3p, hsa-miR-1182, hsa-miR-552-5p,
hsa-miR-6823-5p, hsa-miR-6787-3p, hsa-miR-4750-3p, hsa-miR-196a-5p, hsa-miR-192-5p, hsa-miR-6510-3p, hsa-miR-188-3p, hsa-miR-6846-3p, hsa-miR-448, hsa-miR-4770, hsa-miR-6777-5p, hsa-miR-1303, hsa-miR-6507-3p, hsa-miR-548h-3p, hsa-miR-199a-3p, hsa-miR-31-5p, hsa-miR-4433b-5p, hsa-miR-429, hsa-miR-662, hsa-miR-7854-3p, hsa-miR-320b, hsa-miR-6748-5p, hsa-miR-6878-5p, hsa-miR-583, hsa-miR-5698,
hsa-miR-874-5p, hsa-miR-1294, hsa-miR-5193, hsa-miR-5583-5p, hsa-miR-671-5p, hsa-miR-455-5p, hsa-miR-376a-2-5p, hsa-miR-6770-3p, hsa-miR-548d-3p, hsa-miR-16-5p, hsa-miR-6825-5p, hsa-miR-1185-1-3p, hsa-miR-215-5p, hsa-miR-7-2-3p, hsa-let-7c-5p, hsa-miR-4665-5p, hsa-miR-4667-3p, hsa-miR-6890-3p, hsa-miR-425-5p, hsa-miR-30d-5p, hsa-miR-7110-3p, hsa-miR-608, hsa-miR-6873-5p, hsa-miR-6803-5p, hsa-miR-6772-5p,
hsa-miR-9-3p, hsa-miR-4467, hsa-miR-4768-3p, hsa-miR-216a-5p, hsa-miR-186-5p, hsa-miR-3176, hsa-miR-876-3p, hsa-miR-3166, hsa-miR-548ah-3p, hsa-miR-19b-1-5p, hsa-miR-3150a-3p, hsa-miR-619-3p, hsa-miR-342-5p, hsa-miR-4648, hsa-miR-4490, hsa-miR-744-5p, hsa-miR-4761-3p, hsa-miR-222-3p, hsa-miR-485-3p, hsa-miR-5195-3p, hsa-miR-628-5p, hsa-miR-181a-2-3p, hsa-miR-6806-3p, hsa-miR-644a, hsa-miR-4695-5p,
hsa-miR-3160-3p, hsa-miR-1-3p, hsa-miR-6499-3p, hsa-miR-5702, hsa-miR-30b-5p, hsa-miR-3158-5p, hsa-miR-6832-5p, hsa-miR-2681-5p, hsa-miR-5681a, hsa-miR-4723-5p, hsa-miR-4789-5p, hsa-miR-4649-3p, hsa-miR-320a-3p, hsa-miR-6808-5p, hsa-miR-106b-3p, hsa-miR-98-5p, hsa-miR-548ah-5p, hsa-miR-6884-5p, hsa-miR-93-5p, hsa-miR-153-3p, hsa-miR-7162-3p, hsa-let-7g-3p, hsa-miR-3613-3p, hsa-miR-624-3p, hsa-miR-5571-5p,
hsa-miR-8063, hsa-miR-9-5p, hsa-miR-609, hsa-miR-4328, hsa-miR-4455, hsa-miR-548aq-3p, hsa-miR-340-3p, hsa-miR-6864-3p, hsa-miR-1343-5p, hsa-miR-6783-5p, hsa-miR-548t-3p, hsa-miR-548ac, hsa-miR-539-3p, hsa-miR-1264, hsa-miR-3672, hsa-miR-4775, hsa-miR-199a-5p, hsa-miR-34c-5p, hsa-miR-4456, hsa-miR-4695-3p, hsa-miR-6789-5p, hsa-miR-3130-3p, hsa-miR-6715b-3p, hsa-miR-92b-3p, hsa-miR-4644,
hsa-miR-329-5p, hsa-miR-516b-3p, hsa-let-7f-1-3p, hsa-miR-6887-3p, hsa-miR-548j-3p, hsa-miR-3973, hsa-miR-99a-5p, hsa-miR-4277, hsa-miR-24-3p, hsa-miR-1180-3p, hsa-miR-3714, hsa-miR-7109-5p, hsa-miR-4748, hsa-miR-6756-5p, hsa-miR-320d, hsa-miR-4283, hsa-miR-6782-5p, hsa-miR-1307-3p, hsa-miR-127-3p, hsa-miR-488-3p, hsa-miR-483-5p, hsa-miR-421, hsa-miR-6862-5p, hsa-miR-3529-3p, hsa-miR-8089,
hsa-miR-544a, hsa-miR-212-3p, hsa-miR-223-3p, hsa-miR-6795-3p, hsa-miR-125b-5p, hsa-miR-1301-3p, hsa-miR-30c-5p, hsa-miR-1180-5p, hsa-miR-200c-3p, hsa-miR-6870-3p, hsa-miR-5682, hsa-miR-409-3p, hsa-miR-4501, hsa-miR-135b-3p, hsa-miR-1184, hsa-miR-126-5p, hsa-miR-150-5p, hsa-miR-6763-5p, hsa-miR-4301, hsa-miR-4477a, hsa-miR-4684-5p, hsa-miR-1205, hsa-miR-4659a-3p, hsa-miR-92a-2-5p, hsa-miR-30e-5p,
hsa-miR-101-3p, hsa-miR-578, hsa-miR-7111-3p, hsa-miR-6893-5p, hsa-miR-615-3p, hsa-miR-378a-3p, hsa-miR-1910-3p, hsa-miR-543, hsa-miR-3156-3p, hsa-miR-34b-3p, hsa-miR-4474-3p, hsa-miR-4708-3p, hsa-miR-7109-3p, hsa-miR-132-3p, hsa-miR-10b-5p, hsa-miR-4725-3p, hsa-miR-367-3p, hsa-miR-335-5p, hsa-miR-802, hsa-miR-4306, hsa-miR-431-5p, hsa-miR-4705, hsa-miR-3664-3p, hsa-miR-3140-5p, hsa-miR-4635,
hsa-miR-450a-2-3p, hsa-miR-548ap-3p, hsa-miR-1827, hsa-miR-605-3p, hsa-miR-4743-3p, hsa-miR-500b-3p, hsa-miR-6876-3p, hsa-miR-302c-5p, hsa-miR-548bb-3p, hsa-miR-891a-3p, hsa-miR-218-5p, hsa-miR-3680-3p, hsa-miR-17-3p, hsa-miR-3686, hsa-miR-27a-3p, hsa-miR-654-5p, hsa-miR-3129-3p, hsa-miR-6757-5p, hsa-miR-6807-5p, hsa-miR-3185, hsa-miR-548aj-3p, hsa-miR-4316, hsa-miR-103a-3p, hsa-miR-4735-5p, hsa-miR-1295a,
hsa-miR-34a-5p, hsa-miR-6132, hsa-miR-3182, hsa-miR-4282, hsa-miR-340-5p, hsa-miR-18a-5p, hsa-miR-214-3p, hsa-miR-376b-3p, hsa-miR-762, hsa-miR-124-3p, hsa-miR-296-3p, hsa-miR-6875-3p, hsa-miR-6778-5p, hsa-miR-765, hsa-miR-548ae-3p, hsa-miR-6730-5p, hsa-miR-1275, hsa-miR-5692a, hsa-miR-222-5p, hsa-miR-221-3p, hsa-miR-6766-5p, hsa-miR-493-5p, hsa-miR-23b-3p, hsa-miR-4327, hsa-miR-545-5p,
hsa-miR-6872-3p, hsa-miR-4278, hsa-miR-4701-5p, hsa-miR-484, hsa-miR-6875-5p, hsa-miR-643, hsa-miR-3912-3p, hsa-miR-7159-5p, hsa-miR-6716-5p, hsa-miR-6830-5p, hsa-miR-7160-5p, hsa-miR-3150b-3p, hsa-miR-6840-3p, hsa-miR-561-5p, hsa-miR-139-5p, hsa-miR-548n, hsa-miR-3143, hsa-miR-203a-3p, hsa-miR-506-3p, hsa-miR-4667-5p, hsa-miR-331-3p, hsa-miR-1226-3p, hsa-miR-505-3p, hsa-miR-214-5p, hsa-miR-3149,
hsa-miR-412-3p, hsa-miR-145-5p, hsa-miR-1266-5p, hsa-miR-557, hsa-miR-3183, hsa-miR-6515-3p, hsa-miR-1256, hsa-miR-3177-5p, hsa-miR-4492, hsa-miR-4329, hsa-miR-873-5p, hsa-miR-6134, hsa-let-7b-5p, hsa-miR-493-3p, hsa-miR-4651, hsa-miR-4499, hsa-miR-520h, hsa-miR-4691-5p, hsa-miR-6817-3p, hsa-let-7f-5p, hsa-miR-650, hsa-miR-6797-5p, hsa-miR-877-3p, hsa-miR-432-3p, hsa-miR-3609,
hsa-miR-2467-5p, hsa-miR-524-3p, hsa-miR-4731-5p, hsa-miR-4489, hsa-miR-206, hsa-miR-4666a-3p, hsa-miR-590-3p, hsa-miR-4468, hsa-miR-940, hsa-miR-6891-5p, hsa-miR-4732-5p, hsa-miR-15b-5p, hsa-miR-365a-3p, hsa-let-7a-5p, hsa-miR-92a-3p, hsa-miR-507, hsa-miR-1227-3p, hsa-miR-1324, hsa-miR-625-3p, hsa-miR-9500, hsa-miR-3190-3p, hsa-miR-181d-5p, hsa-miR-96-5p, hsa-miR-1185-2-3p, hsa-miR-19a-5p,
hsa-miR-4652-3p, hsa-miR-185-5p, hsa-miR-33a-5p, hsa-miR-3151-5p, hsa-miR-1260a, hsa-miR-4505, hsa-miR-300, hsa-miR-1229-3p, hsa-let-7e-5p, hsa-miR-6769a-5p, hsa-miR-5584-3p, hsa-miR-4429, hsa-miR-602, hsa-miR-3618, hsa-miR-143-3p, hsa-miR-155-5p, hsa-miR-605-5p, hsa-miR-324-3p, hsa-miR-4723-3p, hsa-miR-6870-5p, hsa-miR-93-3p, hsa-miR-3688-5p, hsa-miR-6728-3p, hsa-miR-6836-5p, hsa-miR-6888-5p,
hsa-miR-676-5p, hsa-miR-6738-3p, hsa-miR-1207-5p, hsa-miR-6715a-3p, hsa-miR-450b-5p, hsa-miR-3928-5p, hsa-miR-6088, hsa-miR-6792-3p, hsa-miR-525-3p, hsa-miR-6769b-3p, hsa-miR-374a-5p, hsa-miR-26b-5p, hsa-miR-194-5p, hsa-miR-6512-5p, hsa-miR-7845-5p, hsa-miR-1233-5p, hsa-miR-6769b-5p, hsa-miR-3910, hsa-miR-4719, hsa-miR-376a-5p, hsa-miR-585-5p, hsa-miR-7162-5p, hsa-miR-3188, hsa-miR-4774-5p, hsa-miR-544b,
hsa-miR-181a-5p, hsa-miR-3612, hsa-miR-4303, hsa-miR-193b-3p, hsa-miR-7114-5p, hsa-miR-4769-5p, hsa-miR-185-3p, hsa-miR-3175, hsa-miR-520d-5p, hsa-miR-3975, hsa-let-7f-2-3p, hsa-miR-631, hsa-miR-4464, hsa-miR-3692-5p, hsa-miR-6827-3p, hsa-miR-548x-3p, hsa-miR-548am-3p, hsa-miR-328-3p, hsa-miR-134-3p, hsa-miR-30a-3p, hsa-miR-19a-3p, hsa-miR-4763-3p, hsa-miR-3126-5p, hsa-miR-570-3p, hsa-miR-520g-3p,
hsa-miR-3657, hsa-miR-4715-3p, hsa-miR-664a-3p, hsa-miR-6873-3p, hsa-miR-382-3p, hsa-miR-4433a-5p, hsa-miR-4700-5p, hsa-miR-3611, hsa-miR-5010-5p, hsa-miR-4525, hsa-miR-7844-5p, hsa-miR-191-3p, hsa-miR-8069, hsa-miR-4518, hsa-miR-107, hsa-miR-4313, hsa-miR-7-5p, hsa-miR-626, hsa-miR-127-5p, hsa-miR-4642, hsa-miR-3202, hsa-miR-6077, hsa-miR-377-3p, hsa-miR-381-3p, hsa-miR-4699-5p,
hsa-miR-8077, hsa-miR-6798-5p, hsa-miR-196a-3p, hsa-miR-3179, hsa-miR-8065, hsa-miR-181c-5p, hsa-let-7i-3p, hsa-miR-320c, hsa-miR-548z, hsa-miR-548aa, hsa-miR-30a-5p, hsa-miR-5001-5p, hsa-miR-182-5p, hsa-miR-324-5p, hsa-miR-6748-3p, hsa-miR-423-3p, hsa-miR-192-3p, hsa-miR-25-3p, hsa-miR-363-3p, hsa-miR-6876-5p, hsa-miR-3065-5p, hsa-miR-4476, hsa-miR-513b-3p, hsa-miR-19b-3p, hsa-miR-508-3p,
hsa-miR-939-5p, hsa-miR-1200, hsa-miR-3173-3p, hsa-miR-1296-5p, hsa-miR-541-3p, hsa-miR-4253, hsa-miR-29b-2-5p, hsa-miR-18a-3p, hsa-let-7a-2-3p, hsa-miR-6778-3p, hsa-miR-424-3p, hsa-miR-4784, hsa-miR-873-3p, hsa-miR-6516-5p, hsa-miR-98-3p, hsa-miR-6511a-5p, hsa-miR-6780b-5p, hsa-miR-5572, hsa-miR-665, hsa-miR-29b-3p, hsa-miR-6071, hsa-miR-4324, hsa-miR-490-3p, hsa-miR-6889-5p, hsa-miR-6859-3p,
hsa-miR-4498, hsa-miR-3613-5p, hsa-miR-326, hsa-let-7c-3p, hsa-miR-7114-3p, hsa-miR-1249-5p, hsa-miR-558, hsa-miR-17-5p, hsa-miR-520f-5p, hsa-miR-656-3p, hsa-miR-4793-3p, hsa-miR-485-5p, hsa-miR-32-5p, hsa-miR-4795-5p, hsa-miR-4654, hsa-miR-8066, hsa-miR-186-3p, hsa-miR-181b-5p, hsa-miR-4289, hsa-miR-6861-5p, hsa-miR-100-5p, hsa-miR-4659b-3p, hsa-miR-138-2-3p, hsa-miR-4663, hsa-miR-19b-2-5p,
hsa-miR-33b-5p, hsa-miR-503-3p, hsa-miR-6749-3p, hsa-miR-4260
